# neuropeptide catabolic process

Organism: Homo sapiens
Source: Gene Ontology annotations
Aspect: biological process
Evidence codes: IBA biological aspect of ancestor; IDA direct assay

The chemical reactions and pathways resulting in the breakdown of neuropeptides. Neuropeptides are signaling peptides that travel across a synaptic junction.

Genes annotated directly (2):
- LNPEP (leucyl and cystinyl aminopeptidase): involved in, IBA
- CTSH (cathepsin H): involved in, IDA PMID:15127951

Further genes annotated to more specific terms (3):
- ACE (angiotensin I converting enzyme)
- ECE1 (endothelin converting enzyme 1)
- MME (membrane metalloendopeptidase)

Identifier: GO:0010813
Parent terms: is a peptide catabolic process
Child terms with annotated genes: substance P catabolic process (3)
